Kalopanax septemlobus: curated Gene Ontology annotations
Source: UniProt-GOA
Evidence codes: EXP inferred from experiment; IDA direct assay

beta-amyrin 28-monooxygenase activity (molecular function, GO:0102373)
- CYP716A94 (Beta-amyrin 28-monooxygenase): enables, EXP PMID:29186583

beta-amyrin synthase activity (molecular function, GO:0042300)
- BAS1 (Beta-amyrin synthase 1): enables, IDA PMID:29186583

oxidoreductase activity, acting on paired donors, with incorporation or reduction of molecular oxygen, reduced flavin or flavoprotein as one donor, and incorporation of one atom of oxygen (molecular function, GO:0016712)
- CYP716A94: enables, IDA PMID:29186583
- CYP72A397 (Cytochrome P450 72A397): enables, IDA PMID:29186583

saponin metabolic process (biological process, GO:0016134)
- CYP716A94: involved in, IDA PMID:29186583
- CYP72A397: involved in, IDA PMID:29186583

triterpenoid biosynthetic process (biological process, GO:0016104)
- BAS1: involved in, IDA PMID:29186583
